Organism: Macaca mulatta
Source: Gene Ontology annotations
Aspect: biological process
Evidence codes: IEA electronic annotation

Genes annotated directly: involved in, IEA (4):
HIP1R, DNAI3, CORO1B, CTNNA2

GO term: negative regulation of Arp2/3 complex-mediated actin nucleation
Any process that stops, prevents, or reduces the frequency, rate or extent of actin nucleation mediated by the Arp2/3 complex and interacting proteins.
Identifier: GO:0034316
Parent terms: is a regulation of Arp2/3 complex-mediated actin nucleation; is a negative regulation of actin nucleation
Regulates: negatively regulates Arp2/3 complex-mediated actin nucleation
